Organism: Homo sapiens
Source: Harmonizome dataset HMDB Metabolites of Enzymes
Set type: metabolite
Association: protein-metabolite associations by manual literature curation
Measurement: association by literature curation

Genes (1):
CCKAR

Set: Ceruletide
A decapeptide comprising 5-oxoprolyl, glutamyl, aspartyl, O-sulfotyrosyl, threonyl, glycyl, tryptopyl, methionyl, aspartyl and phenylalaninamide residues in sequence. Found in the skins of certain Australian amphibians, it is an analogue of the gastrointestinal peptide hormone cholecystokinin and stimulates gastric, biliary, and pancreatic secretion. It is used in cases of paralysis of the intestine (paralytic ileus) and as a diagnostic aid in pancreatic malfunction. (Chemical Entities of Biological Interest Ontology, CHEBI_59219)
Link: http://www.hmdb.ca/metabolites/HMDB14547
